Disease: hemosiderosis
Species: Rattus norvegicus
Database: Alliance of Genome Resources disease annotations
Description: An iron metabolism disease that has material basis in an accumulation of hemosiderin, an iron-storage complex, resulting in iron overload.
Identifier: DOID:12119
Synonyms: haemosiderosis; hemosideroses
Parent terms: is a Iron Overload
Child terms with annotated genes: GRACILE syndrome (1)
Evidence codes: IEA electronic annotation

Associated genes (1):
- Cp (ceruloplasmin): implicated via orthology, IEA based on CP (Hsa)

Further genes annotated to more specific terms (1):
- Bcs1l (BCS1 ubiquinol-cytochrome c reductase complex chaperone)
